Compound: ALW-II-38-3
Species: Homo sapiens
Database: DSigDB
Evidence: kinase inhibitor profiling, LINCS panel

Targets (28):
- ABL1 (ABL proto-oncogene 1, non-receptor tyrosine kinase): 8.0% of control activity at 10uM; 11.0% of control activity at 10uM; 13.0% of control activity at 10uM; 7.4% of control activity at 10uM
- ABL2 (ABL proto-oncogene 2, non-receptor tyrosine kinase): 1.8% of control activity at 10uM
- BLK (BLK proto-oncogene, Src family tyrosine kinase): 15.0% of control activity at 10uM
- BRAF (B-Raf proto-oncogene, serine/threonine kinase): 1.3% of control activity at 10uM; 4.0% of control activity at 10uM
- CSF1R (colony stimulating factor 1 receptor): 0.2% of control activity at 10uM
- DDR1 (discoidin domain receptor tyrosine kinase 1): 0.1% of control activity at 10uM
- DDR2 (discoidin domain receptor tyrosine kinase 2): 15.0% of control activity at 10uM
- EPHA2 (EPH receptor A2): 1.6% of control activity at 10uM
- EPHA3 (EPH receptor A3): 9.5% of control activity at 10uM
- EPHA4 (EPH receptor A4): 4.0% of control activity at 10uM
- EPHA8 (EPH receptor A8): 0.3% of control activity at 10uM
- EPHB2 (EPH receptor B2): 9.0% of control activity at 10uM
- EPHB4 (EPH receptor B4): 15.0% of control activity at 10uM
- FRK (fyn related Src family tyrosine kinase): 0.9% of control activity at 10uM
- FYN (FYN proto-oncogene, Src family tyrosine kinase): 9.6% of control activity at 10uM
- HCK (HCK proto-oncogene, Src family tyrosine kinase): 1.4% of control activity at 10uM
- KIT (KIT proto-oncogene, receptor tyrosine kinase): 0.0% of control activity at 10uM; 0.2% of control activity at 10uM; 5.4% of control activity at 10uM
- LCK (LCK proto-oncogene, Src family tyrosine kinase): 4.0% of control activity at 10uM
- LYN (LYN proto-oncogene, Src family tyrosine kinase): 4.8% of control activity at 10uM
- MAP3K20 (mitogen-activated protein kinase kinase kinase 20): 7.8% of control activity at 10uM
- MAPK11 (mitogen-activated protein kinase 11): 0.0% of control activity at 10uM
- MAPK14 (mitogen-activated protein kinase 14): 0.3% of control activity at 10uM
- PDGFRA (platelet derived growth factor receptor alpha): 1.2% of control activity at 10uM
- PDGFRB (platelet derived growth factor receptor beta): 0.0% of control activity at 10uM
- RAF1 (Raf-1 proto-oncogene, serine/threonine kinase): 6.0% of control activity at 10uM
- SRC (SRC proto-oncogene, non-receptor tyrosine kinase): 2.4% of control activity at 10uM
- TXK (TXK tyrosine kinase): 12.0% of control activity at 10uM
- YES1 (YES proto-oncogene 1, Src family tyrosine kinase): 13.0% of control activity at 10uM
